Set: TG(20:2n6/16:0/18:3(9Z,12Z,15Z))
Species: Homo sapiens
Database: Harmonizome dataset HMDB Metabolites of Enzymes
Link: http://www.hmdb.ca/metabolites/HMDB53296
Set type: metabolite
Association: protein-metabolite associations by manual literature curation
Measurement: association by literature curation

Genes (34):
- APOA1 (apolipoprotein A1)
- APOA4 (apolipoprotein A4)
- APOA5 (apolipoprotein A5)
- APOB (apolipoprotein B)
- APOC3 (apolipoprotein C3)
- APOE (apolipoprotein E)
- CD36 (CD36 molecule (CD36 blood group))
- CEL (carboxyl ester lipase)
- CES1 (carboxylesterase 1)
- CETP (cholesteryl ester transfer protein)
- CPT1A (carnitine palmitoyltransferase 1A)
- CPT1B (carnitine palmitoyltransferase 1B)
- CPT2 (carnitine palmitoyltransferase 2)
- DGAT1 (diacylglycerol O-acyltransferase 1)
- DGAT2 (diacylglycerol O-acyltransferase 2)
- LIPA (lipase A, lysosomal acid type)
- LIPC (lipase C, hepatic type)
- LIPE (lipase E, hormone sensitive type)
- LIPF (lipase F, gastric type)
- LIPG (lipase G, endothelial type)
- LPL (lipoprotein lipase)
- MGLL (monoglyceride lipase)
- MOGAT1 (monoacylglycerol O-acyltransferase 1)
- MOGAT2 (monoacylglycerol O-acyltransferase 2)
- MOGAT3 (monoacylglycerol O-acyltransferase 3)
- MTTP (microsomal triglyceride transfer protein)
- P4HB (prolyl 4-hydroxylase subunit beta)
- PLB1 (phospholipase B1)
- PNLIP (pancreatic lipase)
- PNLIPRP1 (pancreatic lipase related protein 1)
- PNLIPRP2 (pancreatic lipase related protein 2 (gene/pseudogene))
- PNPLA3 (patatin like domain 3, 1-acylglycerol-3-phosphate O-acyltransferase)
- PNPLA4 (patatin like domain 4, phospholipase and triacylglycerol lipase)
- SLC27A1 (solute carrier family 27 member 1)
